# KLF9 (KLF transcription factor 9) (part 1 of 4)

Organism: Homo sapiens
Source: TFLink, small- and large-scale evidence

Targets (13317):
A1BG, AAAS, AACS, AADAT, AAGAB, AAMDC, AAMP, AANAT, AAR2, AARD, AARS1, AARS2, AARSD1, AASDH, AASDHPPT, AASS, AATF, ABAT, ABCA1, ABCA2, ABCA3, ABCA4, ABCA5, ABCA7, ABCA8,
ABCA9, ABCB1, ABCB10, ABCB6, ABCB8, ABCB9, ABCC1, ABCC10, ABCC11, ABCC12, ABCC3, ABCC4, ABCC5, ABCC8, ABCD1, ABCD2, ABCD3, ABCD4, ABCE1, ABCF1, ABCF2, ABCF3, ABCG1, ABCG2, ABCG4,
ABCG8, ABHD1, ABHD11, ABHD12, ABHD13, ABHD14A, ABHD14A-ACY1, ABHD14B, ABHD15, ABHD16A, ABHD17A, ABHD17B, ABHD18, ABHD2, ABHD3, ABHD4, ABHD5, ABHD6, ABHD8, ABI1, ABI2, ABITRAM, ABL1, ABL2, ABLIM1,
ABLIM2, ABLIM3, ABR, ABRACL, ABRAXAS1, ABRAXAS2, ABT1, ABTB1, ABTB2, ABTB3, ACAA1, ACAA2, ACACA, ACACB, ACAD10, ACAD11, ACAD8, ACAD9, ACADM, ACADS, ACADSB, ACADVL, ACAP1, ACAP2, ACAP3,
ACAT1, ACAT2, ACBD3, ACBD4, ACBD5, ACBD6, ACBD7, ACCS, ACD, ACE, ACER2, ACER3, ACHE, ACIN1, ACKR2, ACKR3, ACLY, ACO1, ACO2, ACOT1, ACOT11, ACOT13, ACOT2, ACOT6, ACOT7,
ACOT8, ACOT9, ACOX1, ACOX2, ACOX3, ACOXL, ACP1, ACP2, ACP6, ACSBG2, ACSF2, ACSF3, ACSL1, ACSL3, ACSL4, ACSL6, ACSM5, ACSS1, ACSS2, ACSS3, ACTA2, ACTB, ACTG1, ACTL6A, ACTL6B,
ACTMAP, ACTN1, ACTN2, ACTN3, ACTN4, ACTR10, ACTR1A, ACTR1B, ACTR2, ACTR3, ACTR3B, ACTR3C, ACTR5, ACTR6, ACTR8, ACVR1, ACVR1B, ACVR1C, ACVR2A, ACVR2B, ACVRL1, ACY1, ACYP1, ACYP2, ADA,
ADA2, ADAM10, ADAM11, ADAM15, ADAM17, ADAM19, ADAM22, ADAM23, ADAM29, ADAM8, ADAM9, ADAMTS1, ADAMTS10, ADAMTS14, ADAMTS15, ADAMTS19, ADAMTS2, ADAMTS3, ADAMTS4, ADAMTS5, ADAMTS6, ADAMTS7, ADAMTS9, ADAMTSL4, ADAMTSL5,
ADAP1, ADAP2, ADAR, ADARB1, ADAT1, ADAT2, ADAT3, ADCK1, ADCK2, ADCK5, ADCY1, ADCY3, ADCY4, ADCY5, ADCY6, ADCY7, ADCY8, ADCY9, ADCYAP1R1, ADD1, ADD2, ADD3, ADGB, ADGRA1, ADGRA3,
ADGRB1, ADGRB2, ADGRB3, ADGRD2, ADGRE2, ADGRE3, ADGRE5, ADGRF1, ADGRF2P, ADGRF3, ADGRG1, ADGRG6, ADGRL1, ADGRL3, ADGRV1, ADH5, ADHFE1, ADI1, ADIPOR1, ADISSP, ADK, ADM, ADM2, ADM5, ADNP,
ADNP2, ADO, ADORA1, ADORA2A, ADPGK, ADPRH, ADPRM, ADPRS, ADRA1A, ADRA1B, ADRA2A, ADRA2B, ADRB1, ADRM1, ADSL, ADSS1, ADSS2, AEBP1, AEBP2, AEN, AFAP1, AFAP1L1, AFAP1L2, AFDN, AFF1,
AFF4, AFG1L, AFG2A, AFG2B, AFG3L2, AFMID, AFP, AFTPH, AGA, AGAP1, AGAP3, AGBL2, AGBL3, AGBL4, AGBL5, AGFG1, AGFG2, AGGF1, AGK, AGL, AGMAT, AGMO, AGO1, AGO2, AGO3,
AGO4, AGPAT1, AGPAT2, AGPAT3, AGPAT4, AGPAT5, AGPS, AGR3, AGRN, AGT, AGTPBP1, AGTR1, AGTRAP, AGXT, AHCTF1, AHCY, AHCYL1, AHCYL2, AHDC1, AHI1, AHNAK, AHNAK2, AHR, AHRR, AHSA1,
AHSA2P, AHSG, AIDA, AIF1L, AIFM1, AIFM2, AIFM3, AIG1, AIMP1, AIMP2, AIP, AIRIM, AJM1, AJUBA, AK1, AK2, AK3, AK4, AK6, AK7, AK8, AK9, AKAIN1, AKAP1, AKAP10,
AKAP11, AKAP12, AKAP13, AKAP17A, AKAP19, AKAP5, AKAP7, AKAP8, AKAP8L, AKAP9, AKIP1, AKIRIN1, AKIRIN2, AKNA, AKNAD1, AKR1A1, AKR1B1, AKR1B15, AKR1C1, AKR1D1, AKR7A2, AKT1, AKT1S1, AKT2, AKT3,
ALAD, ALAS1, ALB, ALCAM, ALDH16A1, ALDH18A1, ALDH1A2, ALDH1B1, ALDH1L1, ALDH1L2, ALDH2, ALDH3A2, ALDH3B1, ALDH4A1, ALDH5A1, ALDH6A1, ALDH7A1, ALDH9A1, ALDOA, ALDOC, ALG1, ALG10, ALG10B, ALG11, ALG12,
ALG13, ALG14, ALG2, ALG3, ALG5, ALG6, ALG8, ALG9, ALK, ALKAL2, ALKBH1, ALKBH2, ALKBH3, ALKBH4, ALKBH5, ALKBH6, ALKBH7, ALKBH8, ALLC, ALMS1, ALOX12B, ALOXE3, ALPK1, ALPK2, ALPL,
ALS2, ALS2CL, ALYREF, AMACR, AMBP, AMBRA1, AMD1, AMDHD1, AMDHD2, AMER1, AMER3, AMFR, AMH, AMIGO1, AMIGO2, AMIGO3, AMMECR1L, AMN, AMN1, AMOT, AMOTL1, AMOTL2, AMPD2, AMPD3, AMPH,
AMT, AMZ1, AMZ2, ANAPC1, ANAPC10, ANAPC11, ANAPC13, ANAPC15, ANAPC16, ANAPC2, ANAPC4, ANAPC5, ANAPC7, ANG, ANGEL1, ANGEL2, ANGPTL1, ANGPTL2, ANGPTL4, ANGPTL6, ANK2, ANK3, ANKAR, ANKDD1A, ANKEF1,
ANKFY1, ANKH, ANKHD1, ANKHD1-EIF4EBP3, ANKIB1, ANKLE1, ANKLE2, ANKMY1, ANKMY2, ANKRA2, ANKRD1, ANKRD10, ANKRD11, ANKRD12, ANKRD13A, ANKRD13B, ANKRD13C, ANKRD13C-DT, ANKRD13D, ANKRD16, ANKRD17, ANKRD18A, ANKRD18B, ANKRD20A4P, ANKRD23,
ANKRD24, ANKRD27, ANKRD28, ANKRD29, ANKRD31, ANKRD33B, ANKRD34A, ANKRD35, ANKRD36, ANKRD36B, ANKRD36C, ANKRD37, ANKRD39, ANKRD40, ANKRD40CL, ANKRD42, ANKRD44, ANKRD45, ANKRD46, ANKRD49, ANKRD50, ANKRD52, ANKRD53, ANKRD54, ANKRD6,
ANKRD60, ANKRD63, ANKRD65, ANKRD7, ANKRD9, ANKS1A, ANKS1B, ANKS3, ANKS6, ANKUB1, ANKZF1, ANLN, ANO1, ANO10, ANO3, ANO5, ANO6, ANO7, ANO8, ANO9, ANP32A, ANP32B, ANP32E, ANTKMT, ANTXR1,
ANTXR2, ANTXRL, ANXA11, ANXA2, ANXA2R, ANXA3, ANXA4, ANXA5, ANXA6, ANXA7, ANXA9, AOAH, AOPEP, AOX1, AP1AR, AP1B1, AP1G1, AP1G2, AP1M1, AP1S1, AP1S2, AP2A1, AP2A2, AP2B1, AP2M1,
AP2S1, AP3B1, AP3B2, AP3D1, AP3M1, AP3M2, AP3S1, AP3S2, AP4B1, AP4E1, AP4M1, AP4S1, AP5B1, AP5M1, AP5S1, AP5Z1, APAF1, APBA1, APBA2, APBA3, APBB1, APBB2, APBB3, APC, APC2,
APCDD1, APEH, APEX1, APEX2, APH1A, APH1B, API5, APIP, APLF, APLN, APLP1, APLP2, APMAP, APOA2, APOA5, APOB, APOBEC3B, APOBEC3C, APOBEC3D, APOC1, APOE, APOF, APOL2, APOL4, APOLD1,
APOM, APOO, APOOL, APP, APPBP2, APPL1, APPL2, APRT, APTX, AQP1, AQP11, AQP3, AQP5, AQP6, AQP7, AQR, AR, ARAP1, ARAP2, ARAP3, ARB2A, ARC, ARCN1, AREL1, ARF1,
ARF3, ARF4, ARF5, ARF6, ARFGAP1, ARFGAP2, ARFGAP3, ARFGEF1, ARFGEF2, ARFGEF3, ARFIP1, ARFIP2, ARFRP1, ARG2, ARGLU1, ARHGAP1, ARHGAP11A, ARHGAP11B, ARHGAP12, ARHGAP17, ARHGAP18, ARHGAP19, ARHGAP20, ARHGAP21, ARHGAP22,
ARHGAP23, ARHGAP24, ARHGAP25, ARHGAP26, ARHGAP27, ARHGAP28, ARHGAP29, ARHGAP31, ARHGAP32, ARHGAP33, ARHGAP35, ARHGAP4, ARHGAP40, ARHGAP42, ARHGAP45, ARHGAP5, ARHGAP8, ARHGAP9, ARHGDIA, ARHGEF1, ARHGEF10, ARHGEF10L, ARHGEF11, ARHGEF12, ARHGEF16,
ARHGEF17, ARHGEF18, ARHGEF19, ARHGEF2, ARHGEF26, ARHGEF28, ARHGEF3, ARHGEF37, ARHGEF39, ARHGEF4, ARHGEF40, ARHGEF6, ARHGEF7, ARHGEF9, ARID1A, ARID1B, ARID2, ARID3A, ARID3B, ARID3C, ARID4A, ARID4B, ARID5A, ARID5B, ARIH1,
ARIH2, ARIH2OS, ARK2C, ARK2N, ARL1, ARL10, ARL11, ARL13B, ARL14EP, ARL15, ARL16, ARL17A, ARL2, ARL2-SNX15, ARL2BP, ARL3, ARL4A, ARL4C, ARL4D, ARL5A, ARL5B, ARL6, ARL6IP1, ARL6IP4, ARL6IP5,
ARL6IP6, ARL8A, ARL8B, ARLN, ARMC1, ARMC10, ARMC12, ARMC2, ARMC5, ARMC6, ARMC7, ARMC8, ARMC9, ARMCX1, ARMCX2, ARMCX3, ARMCX4, ARMCX5, ARMCX6, ARMH1, ARMH3, ARMH4, ARNT, ARNT2, ARPC1A,
ARPC1B, ARPC2, ARPC3, ARPC4, ARPC4-TTLL3, ARPC5, ARPC5L, ARPIN, ARPIN-AP3S2, ARPP19, ARRB1, ARRB2, ARRDC1, ARRDC2, ARRDC3, ARRDC4, ARSA, ARSD, ARSF, ARSG, ARSI, ARSJ, ARSK, ARSL, ART1,
ART3, ART4, ART5, ARTN, ARV1, ARVCF, ARX, AS3MT, ASAH1, ASAP1, ASAP2, ASAP3, ASB1, ASB13, ASB16, ASB2, ASB3, ASB4, ASB6, ASB7, ASCC1, ASCC2, ASCC3, ASCL1, ASDURF,
ASF1A, ASF1B, ASGR1, ASGR2, ASH1L, ASH2L, ASIC1, ASIC3, ASIC4, ASL, ASMTL, ASNS, ASNSD1, ASPDH, ASPH, ASPHD1, ASPHD2, ASPM, ASPNAT, ASPSCR1, ASRGL1, ASS1, ASTE1, ASTL, ASTN1,
ASTN2, ASXL1, ASXL2, ASXL3, ATAD1, ATAD2, ATAD2B, ATAD3A, ATAD3B, ATAD5, ATAT1, ATCAY, ATE1, ATF1, ATF2, ATF3, ATF4, ATF6, ATF6B, ATF7, ATF7-NPFF, ATF7IP, ATF7IP2, ATG10, ATG101,
ATG12, ATG13, ATG14, ATG16L1, ATG16L2, ATG2A, ATG2B, ATG3, ATG4A, ATG4B, ATG4C, ATG4D, ATG5, ATG7, ATG9A, ATG9B, ATIC, ATL1, ATL2, ATM, ATMIN, ATN1, ATOH8, ATOSB, ATOX1,
ATP10D, ATP11A, ATP11B, ATP11C, ATP12A, ATP13A1, ATP13A2, ATP13A3, ATP13A4, ATP1A1, ATP1A2, ATP1B1, ATP1B2, ATP1B3, ATP23, ATP2A1, ATP2A2, ATP2A3, ATP2B1, ATP2B2, ATP2B3, ATP2B4, ATP2C1, ATP2C2, ATP4A,
ATP5F1A, ATP5F1B, ATP5F1C, ATP5F1D, ATP5F1E, ATP5IF1, ATP5MC1, ATP5MC2, ATP5MC3, ATP5ME, ATP5MF, ATP5MF-PTCD1, ATP5MJ, ATP5MK, ATP5PB, ATP5PD, ATP5PF, ATP6AP1, ATP6AP1L, ATP6V0A1, ATP6V0A2, ATP6V0B, ATP6V0C, ATP6V0D1, ATP6V0E1,
ATP6V0E2, ATP6V1A, ATP6V1B1, ATP6V1B2, ATP6V1C1, ATP6V1D, ATP6V1E1, ATP6V1E2, ATP6V1F, ATP6V1G1, ATP6V1G2, ATP6V1G2-DDX39B, ATP6V1H, ATP7A, ATP7B, ATP8A1, ATP8A2, ATP8B1, ATP8B2, ATP8B3, ATP9A, ATP9B, ATPAF1, ATPAF2, ATPSCKMT,
ATR, ATRAID, ATRIP, ATRN, ATRNL1, ATXN1, ATXN10, ATXN1L, ATXN2, ATXN2L, ATXN3, ATXN7, ATXN7L1, ATXN7L2, ATXN7L3, ATXN7L3B, AUH, AUNIP, AUP1, AURKA, AURKAIP1, AURKB, AUTS2, AVEN, AVL9,
AVPI1, AVPR2, AXDND1, AXIN1, AXIN2, AZI2, AZIN1, AZIN2, B2M, B3GALNT1, B3GALNT2, B3GALT2, B3GALT4, B3GALT5, B3GALT6, B3GAT1, B3GAT3, B3GLCT, B3GNT2, B3GNT4, B3GNT5, B3GNT9, B4GALNT1, B4GALNT3, B4GALNT4,
B4GALT1, B4GALT2, B4GALT3, B4GALT4, B4GALT5, B4GALT6, B4GALT7, B4GAT1, B9D1, B9D2, BAALC, BABAM1, BABAM2, BACE1, BACE2, BACH1, BACH2, BAD, BAG1, BAG2, BAG3, BAG4, BAG5, BAG6, BAHCC1,
BAHD1, BAIAP2, BAIAP2L1, BAIAP2L2, BAIAP3, BAK1, BAMBI, BANF1, BANP, BAP1, BAP18, BARD1, BARHL1, BATF2, BATF3, BAX, BAZ1A, BAZ1B, BAZ2A, BAZ2B, BBC3, BBIP1, BBLN, BBOF1, BBOX1,
BBS1, BBS10, BBS12, BBS2, BBS4, BBS7, BBS9, BBX, BCAM, BCAN, BCAP29, BCAP31, BCAR1, BCAR3, BCAS2, BCAS3, BCAS4, BCAT1, BCAT2, BCCIP, BCDIN3D, BCKDHA, BCKDHB, BCKDK, BCL10,
BCL11A, BCL2, BCL2L1, BCL2L11, BCL2L12, BCL2L13, BCL2L2, BCL3, BCL6, BCL6B, BCL7B, BCL7C, BCL9, BCL9L, BCLAF1, BCO2, BCOR, BCORL1, BCR, BCS1L, BDKRB1, BDNF, BEAN1, BECN1, BEGAIN,
BEND3, BEND5, BEND6, BEND7, BEST1, BEST2, BET1, BET1L, BEX1, BEX2, BEX4, BEX5, BFAR, BFSP1, BGN, BHLHA15, BHLHA9, BHLHE40, BHLHE41, BHMT2, BICC1, BICD1, BICD2, BICDL1, BICDL2,
BICRA, BICRAL, BID, BIK, BIN1, BIN3, BIRC2, BIRC3, BIRC5, BIRC6, BIRC7, BIVM, BKGD, BLCAP, BLM, BLMH, BLOC1S1, BLOC1S2, BLOC1S3, BLOC1S5, BLOC1S5-TXNDC5, BLOC1S6, BLTP1, BLTP2, BLTP3A,
BLTP3B, BLVRA, BLVRB, BLZF1, BMAL1, BMAL2, BMF, BMI1, BMP1, BMP2, BMP2K, BMP4, BMP7, BMP8A, BMP8B, BMPER, BMPR1A, BMPR1B, BMPR2, BMS1, BNC2, BNIP1, BNIP2, BNIP3, BNIP3L,
BOC, BOD1, BOD1L1, BOLA1, BOLA3, BOP1, BORA, BORCS5, BORCS6, BORCS7, BORCS7-ASMT, BORCS8, BPGM, BPHL, BPI, BPIFB2, BPNT1, BPNT2, BPTF, BRAF, BRAP, BRAT1, BRCA1, BRCA2, BRCC3,
BRD1, BRD10, BRD2, BRD3, BRD3OS, BRD4, BRD7, BRD8, BRD9, BRF1, BRF2, BRI3, BRI3BP, BRINP2, BRINP3, BRIP1, BRIX1, BRK1, BRME1, BRMS1, BROX, BRPF1, BRPF3, BRSK1, BRSK2,
BRWD1, BRWD3, BSCL2, BSDC1, BSG, BSN, BSND, BSPRY, BST2, BSX, BTAF1, BTBD1, BTBD10, BTBD17, BTBD19, BTBD2, BTBD3, BTBD6, BTBD7, BTBD8, BTBD9, BTD, BTF3, BTF3L4, BTG1,
BTG2, BTG3, BTK, BTN2A1, BTN2A2, BTRC, BUB1, BUB1B, BUB3, BUD13, BUD23, BUD31, BYSL, BZW1, BZW2, C10orf143, C10orf90, C11orf16, C11orf24, C11orf52, C11orf65, C11orf68, C11orf71, C11orf91, C11orf96,
C11orf97, C11orf98, C12orf43, C12orf57, C12orf71, C12orf76, C14orf119, C14orf132, C14orf93, C15orf40, C15orf61, C15orf62, C16orf46, C16orf86, C17orf100, C17orf113, C17orf58, C17orf67, C17orf75, C18orf21, C18orf32, C18orf54, C19orf12, C19orf25, C19orf33,
C19orf38, C19orf44, C19orf47, C19orf48P, C19orf53, C19orf73, C19orf81, C19orf84, C1D, C1GALT1, C1GALT1C1, C1GALT1C1L, C1orf122, C1orf141, C1orf159, C1orf174, C1orf198, C1orf21, C1orf210, C1orf216, C1orf232, C1orf35, C1orf50, C1orf52, C1orf53,
C1orf56, C1orf74, C1QBP, C1QC, C1QL1, C1QL2, C1QL4, C1QTNF1, C1QTNF12, C1QTNF2, C1QTNF5, C1QTNF6, C1RL, C2, C20orf141, C20orf203, C20orf204, C20orf96, C21orf58, C21orf91, C22orf23, C22orf31, C22orf39, C22orf46P, C2CD2,
C2CD2L, C2CD3, C2CD4A, C2CD4C, C2CD5, C2orf15, C2orf42, C2orf68, C2orf69, C2orf72, C2orf76, C2orf78, C2orf80, C2orf81, C2orf92, C3, C3orf38, C3orf52, C3orf62, C3orf70, C4orf33, C4orf36, C4orf46, C4orf50, C4orf51,
C5AR1, C5orf15, C5orf24, C5orf34, C5orf47, C5orf52, C5orf63, C6orf118, C6orf120, C6orf132, C6orf136, C6orf141, C6orf47, C6orf52, C6orf58, C6orf62, C6orf89, C7orf57, C8G, C8orf33, C8orf44, C8orf48, C8orf58, C8orf76, C8orf82,
C8orf88, C9orf40, C9orf43, C9orf72, C9orf78, C9orf85, CA11, CA12, CA13, CA14, CA2, CA5B, CA7, CA8, CAAP1, CAB39, CAB39L, CABCOCO1, CABIN1, CABLES1, CABLES2, CABP1, CABP4, CABP7, CABYR,
CACFD1, CACHD1, CACNA1A, CACNA1C, CACNA1D, CACNA1G, CACNA1H, CACNA1S, CACNA2D1, CACNA2D3, CACNA2D4, CACNB1, CACNB2, CACNB3, CACNB4, CACNG2, CACNG4, CACNG5, CACNG6, CACNG7, CACNG8, CACTIN, CACUL1, CACYBP, CAD,
CADM1, CADM2, CADM4, CADPS2, CAGE1, CALB1, CALB2, CALCOCO1, CALCOCO2, CALCR, CALD1, CALHM2, CALHM3, CALM1, CALM2, CALM3, CALML6, CALR, CALR3, CALU, CALY, CAMK1, CAMK1D, CAMK2A, CAMK2D,
CAMK2G, CAMK2N1, CAMK2N2, CAMK4, CAMKK1, CAMKK2, CAMKMT, CAMKV, CAMLG, CAMSAP1, CAMSAP2, CAMSAP3, CAMTA1, CAMTA2, CAND1, CAND2, CANT1, CANX, CAP1, CAP2, CAPG, CAPN1, CAPN10, CAPN12, CAPN14,
CAPN15, CAPN5, CAPN6, CAPN7, CAPN8, CAPN9, CAPNS1, CAPRIN1, CAPRIN2, CAPS, CAPS2, CAPZA1, CAPZA2, CAPZB, CARD10, CARD14, CARD19, CARD8, CARF, CARHSP1, CARINH, CARM1, CARMIL1, CARMIL2, CARMIL3,
CARNMT1, CARS2, CARTPT, CASC3, CASK, CASKIN1, CASKIN2, CASP2, CASP3, CASP4, CASP6, CASP7, CASP8, CASP9, CASQ1, CAST, CASTOR1, CASTOR3P, CASZ1, CAT, CATIP, CATSPERD, CATSPERE, CATSPERG, CATSPERQ,
CATSPERZ, CAV1, CAV2, CAVIN1, CBARP, CBFA2T2, CBFA2T3, CBFB, CBL, CBLB, CBLL1, CBLN1, CBLN2, CBLN3, CBR1, CBR3, CBX1, CBX2, CBX3, CBX4, CBX5, CBX6, CBX7, CBX8, CBY1,
CC2D1A, CC2D1B, CC2D2B, CCAR1, CCAR2, CCDC102A, CCDC102B, CCDC106, CCDC107, CCDC110, CCDC112, CCDC117, CCDC12, CCDC120, CCDC121, CCDC124, CCDC125, CCDC126, CCDC127, CCDC134, CCDC136, CCDC137, CCDC138, CCDC14, CCDC142,
CCDC144NL, CCDC146, CCDC148, CCDC149, CCDC15, CCDC150, CCDC157, CCDC159, CCDC160, CCDC163, CCDC167, CCDC169, CCDC171, CCDC174, CCDC177, CCDC18, CCDC183, CCDC184, CCDC186, CCDC191, CCDC192, CCDC194, CCDC22, CCDC24, CCDC25,
CCDC28A, CCDC28A-AS1, CCDC28B, CCDC3, CCDC30, CCDC32, CCDC33, CCDC34, CCDC38, CCDC40, CCDC42, CCDC43, CCDC47, CCDC51, CCDC57, CCDC59, CCDC6, CCDC61, CCDC66, CCDC69, CCDC7, CCDC71, CCDC71L, CCDC74A, CCDC74B,
CCDC77, CCDC78, CCDC8, CCDC80, CCDC81, CCDC82, CCDC83, CCDC85A, CCDC85B, CCDC85C, CCDC86, CCDC87, CCDC88A, CCDC88B, CCDC88C, CCDC9, CCDC90B, CCDC91, CCDC92, CCDC93, CCDC97, CCDC9B, CCHCR1, CCKBR, CCL20,
CCL24, CCL25, CCL26, CCL27, CCL8, CCM2, CCM2L, CCN1, CCN2, CCN5, CCNA2, CCNB1, CCNB1IP1, CCNB2, CCNC, CCND1, CCND2, CCND3, CCNDBP1, CCNE1, CCNE2, CCNF, CCNG1, CCNG2, CCNH,
CCNI, CCNI2, CCNJ, CCNJL, CCNK, CCNL1, CCNL2, CCNO, CCNP, CCNT1, CCNT2, CCNY, CCNYL1, CCP110, CCPG1, CCR10, CCS, CCSAP, CCSER1, CCSER2, CCT2, CCT3, CCT4, CCT5, CCT6A,
CCT6B, CCT7, CCT8, CCZ1, CCZ1B, CD109, CD151, CD164, CD164L2, CD19, CD1D, CD200, CD247, CD248, CD274, CD276, CD2AP, CD2BP2, CD300LG, CD302, CD320, CD37, CD40, CD44, CD46,
CD47, CD55, CD58, CD59, CD6, CD63, CD68, CD7, CD72, CD79B, CD81, CD82, CD83, CD8A, CD9, CD99, CD99L2, CDA, CDADC1, CDAN1, CDC123, CDC14A, CDC14B, CDC16, CDC20,
CDC20B, CDC23, CDC25A, CDC25B, CDC25C, CDC26, CDC27, CDC34, CDC37, CDC37L1, CDC40, CDC42, CDC42BPA, CDC42BPB, CDC42BPG, CDC42EP1, CDC42EP2, CDC42EP3, CDC42EP4, CDC42EP5, CDC42SE1, CDC42SE2, CDC45, CDC50A, CDC50B,
CDC7, CDC73, CDCA2, CDCA3, CDCA4, CDCA5, CDCA7, CDCA7L, CDCA8, CDH1, CDH11, CDH15, CDH2, CDH22, CDH23, CDH24, CDH4, CDH5, CDH6, CDHR1, CDHR2, CDHR3, CDIN1, CDIP1, CDIPT,
CDK1, CDK10, CDK11A, CDK11B, CDK12, CDK13, CDK14, CDK16, CDK17, CDK18, CDK19, CDK2, CDK20, CDK2AP1, CDK2AP2, CDK3, CDK4, CDK5, CDK5R1, CDK5R2, CDK5RAP1, CDK5RAP2, CDK5RAP3, CDK6, CDK7,
CDK8, CDK9, CDKAL1, CDKL1, CDKL2, CDKL3, CDKL4, CDKL5, CDKN1A, CDKN1B, CDKN1C, CDKN2A, CDKN2AIP, CDKN2B, CDKN2C, CDKN2D, CDKN3, CDNF, CDO1, CDON, CDPF1, CDR2, CDR2L, CDS1, CDS2,
CDT1, CDV3, CDYL, CDYL2, CEACAM1, CEACAM5, CEACAM7, CEBPA, CEBPB, CEBPD, CEBPE, CEBPG, CEBPZ, CECR2, CELF1, CELF2, CELF3, CELF4, CELF5, CELF6, CELSR1, CELSR2, CELSR3, CEMIP, CEMIP2,
CEMP1, CENATAC, CEND1, CENPA, CENPB, CENPBD1P, CENPC, CENPE, CENPF, CENPH, CENPI, CENPK, CENPL, CENPM, CENPN, CENPO, CENPP, CENPQ, CENPS, CENPS-CORT, CENPT, CENPU, CENPV, CENPW, CEP104,
CEP112, CEP120, CEP126, CEP128, CEP131, CEP135, CEP15, CEP152, CEP162, CEP164, CEP170, CEP170B, CEP19, CEP192, CEP20, CEP250, CEP290, CEP295, CEP295NL, CEP350, CEP41, CEP43, CEP55, CEP57, CEP57L1,
CEP63, CEP68, CEP70, CEP72, CEP76, CEP78, CEP83, CEP85, CEP85L, CEP89, CEP95, CEPT1, CERCAM, CERK, CERKL, CERS1, CERS2, CERS4, CERS5, CERS6, CERT1, CES1, CES2, CES3, CES5A,
CETN2, CETN3, CFAP100, CFAP119, CFAP144, CFAP184, CFAP20, CFAP206, CFAP210, CFAP221, CFAP263, CFAP276, CFAP298, CFAP298-TCP10L, CFAP300, CFAP36, CFAP410, CFAP418, CFAP43, CFAP45, CFAP46, CFAP52, CFAP53, CFAP54, CFAP57,
CFAP58, CFAP61, CFAP65, CFAP68, CFAP69, CFAP70, CFAP73, CFAP74, CFAP91, CFAP92, CFAP96, CFAP97, CFAP97D1, CFAP99, CFDP1, CFL1, CFL2, CFLAR, CGAS, CGB7, CGGBP1, CGN, CGREF1, CGRRF1, CH25H,
CHAC1, CHAD, CHADL, CHAF1A, CHAF1B, CHAMP1, CHAT, CHCHD1, CHCHD10, CHCHD2, CHCHD3, CHCHD4, CHCHD5, CHCHD6, CHCHD7, CHCT1, CHD1, CHD1L, CHD2, CHD3, CHD4, CHD5, CHD6, CHD7, CHD8,
CHD9, CHDH, CHEK1, CHEK2, CHERP, CHGB, CHIC1, CHIC2, CHID1, CHIT1, CHKA, CHKB, CHKB-CPT1B, CHL1, CHLSN, CHML, CHMP1A, CHMP1B, CHMP2A, CHMP3, CHMP4A, CHMP4B, CHMP4C, CHMP5, CHMP6,
CHMP7, CHN1, CHN2, CHODL, CHORDC1, CHP1, CHPF, CHPF2, CHPT1, CHRAC1, CHRD, CHRDL1, CHRFAM7A, CHRM1, CHRNA1, CHRNA4, CHRNA5, CHRNA6, CHRNA7, CHRNA9, CHRNB1, CHRNB4, CHRND, CHRNE, CHRNG,
CHST1, CHST10, CHST11, CHST12, CHST13, CHST14, CHST15, CHST2, CHST3, CHST6, CHST7, CHST8, CHST9, CHSY1, CHSY3, CHTF18, CHTF8, CHTOP, CHUK, CHURC1, CHURC1-FNTB, CIAO1, CIAO2A, CIAO2B, CIAO3,
CIAPIN1, CIART, CIB1, CIB2, CIB4, CIBAR2, CIC, CIDEA, CIITA, CILK1, CILP, CILP2, CIMAP1B, CIMAP3, CIMIP1, CIMIP2C, CIMIP5, CIMIP6, CINP, CIP2A, CIPC, CIRBP, CIROZ, CIRSR, CISD1,
CISD2, CISD3, CISH, CIT, CITED1, CITED2, CITED4, CIZ1, CKAP2, CKAP2L, CKAP4, CKAP5, CKB, CKLF, CKLF-CMTM1, CKM, CKS1B, CKS2, CLASP1, CLASP2, CLASRP, CLBA1, CLCC1, CLCF1, CLCN2,
CLCN3, CLCN4, CLCN5, CLCN6, CLCN7, CLCNKA, CLCNKB, CLDN11, CLDN12, CLDN19, CLDN23, CLDN25, CLDN3, CLDN4, CLDN6, CLDN7, CLDND1, CLDND2, CLEC10A, CLEC16A, CLEC19A, CLGN, CLHC1, CLIC1, CLIC2,
CLIC3, CLIC4, CLINT1, CLIP1, CLIP2, CLIP3, CLK1, CLK2, CLK3, CLK4, CLMB, CLMN, CLMP, CLN3, CLN5, CLN6, CLN8, CLNS1A, CLOCK, CLP1, CLPB, CLPP, CLPSL2, CLPTM1, CLPTM1L,
CLPX, CLSPN, CLSTN1, CLSTN3, CLTA, CLTB, CLTC, CLTCL1, CLU, CLUH, CLUL1, CLYBL, CMAS, CMBL, CMC1, CMC2, CMC4, CMIP, CMKLR1, CMPK1, CMSS1, CMTM3, CMTM4, CMTM6, CMTM7,
CMTM8, CMTR1, CMTR2, CNBD2, CNBP, CNDP2, CNEP1R1, CNGA1, CNGA4, CNIH1, CNIH2, CNIH3, CNIH4, CNKSR2, CNKSR3, CNN1, CNN2, CNN3, CNNM2, CNNM3, CNNM4, CNOT1, CNOT10, CNOT11, CNOT12,
CNOT2, CNOT3, CNOT4, CNOT6, CNOT6L, CNOT7, CNOT8, CNOT9, CNP, CNPPD1, CNPY1, CNPY3, CNPY4, CNR1, CNST, CNTD1, CNTFR, CNTLN, CNTN4, CNTNAP1, CNTNAP2, CNTNAP4, CNTNAP5, CNTRL, CNTROB,
COA1, COA3, COA4, COA5, COA6, COA7, COA8, COASY, COBL, COBLL1, COG1, COG2, COG3, COG4, COG5, COG6, COG7, COG8, COIL, COL11A2, COL13A1, COL16A1, COL18A1, COL19A1, COL1A1,
COL20A1, COL21A1, COL22A1, COL24A1, COL25A1, COL27A1, COL2A1, COL4A1, COL4A2, COL4A3, COL4A4, COL4A5, COL5A1, COL5A3, COL6A1, COL6A2, COL8A1, COL8A2, COL9A2, COL9A3, COLEC11, COLEC12, COLGALT1, COLGALT2, COMMD1,
COMMD10, COMMD2, COMMD3, COMMD3-BMI1, COMMD4, COMMD5, COMMD6, COMMD8, COMMD9, COMP, COMT, COMTD1, COP1, COPA, COPB1, COPB2, COPE, COPG1, COPG2, COPRS, COPS2, COPS3, COPS4, COPS5, COPS6,
COPS7A, COPS7B, COPS8, COPS9, COPZ1, COQ10A, COQ10B, COQ3, COQ4, COQ5, COQ6, COQ7, COQ8A, COQ8B, COQ9, CORIN, CORO1A, CORO1B, CORO1C, CORO2A, CORO2B, CORO6, CORO7, CORO7-PAM16, COTL1,
COX10, COX11, COX14, COX15, COX16, COX17, COX18, COX19, COX20, COX4I1, COX5A, COX5B, COX6A1, COX6B1, COX6B2, COX6C, COX7A2, COX7A2L, COX7B, COX7C, COX8A, COXFA4, COXFA4L2, CP, CPAMD8,
CPAP, CPD, CPE, CPEB1, CPEB2, CPEB3, CPEB4, CPED1, CPLANE1, CPLANE2, CPLX1, CPLX2, CPLX3, CPN2, CPNE1, CPNE2, CPNE3, CPNE5, CPNE7, CPNE8, CPNE9, CPOX, CPPED1, CPQ, CPS1,
CPSF1, CPSF2, CPSF3, CPSF4, CPSF4L, CPSF6, CPSF7, CPT1A, CPT1B, CPT1C, CPT2, CPTP, CPXM1, CPZ, CR1L, CR2, CRABP2, CRACD, CRACDL, CRACR2A, CRACR2B, CRADD, CRAMP1, CRAT, CRB1,
CRB2, CRB3, CRBN, CRCP, CREB1, CREB3, CREB3L1, CREB3L2, CREB3L4, CREB5, CREBBP, CREBL2, CREBRF, CREBZF, CREG1, CRELD1, CRELD2, CREM, CRHR1, CRIM1, CRIP1, CRIP2, CRIP3, CRIPAK, CRIPT,
CRIPTO, CRISPLD1, CRISPLD2, CRK, CRKL, CRLF1, CRLF3, CRLS1, CRMP1, CRNKL1, CROCC, CROCC2, CROT, CRPPA, CRTAP, CRTC1, CRTC2, CRTC3, CRY1, CRY2, CRYAB, CRYBA1, CRYBA2, CRYBB1, CRYBG1,
CRYBG2, CRYBG3, CRYGN, CRYL1, CRYM, CRYZ, CRYZL1, CS, CSAD, CSDE1, CSE1L, CSF1, CSF1R, CSF2, CSF3, CSGALNACT1, CSGALNACT2, CSHL1, CSK, CSKMT, CSMD1, CSMD3, CSNK1A1, CSNK1D, CSNK1E,
CSNK1G1, CSNK1G2, CSNK1G3, CSNK2A1, CSNK2A2, CSNK2B, CSPG4, CSPG5, CSPP1, CSRNP1, CSRNP2, CSRNP3, CSRP1, CSRP2, CSRP3, CST11, CST3, CSTB, CSTF1, CSTF2, CSTF2T, CSTF3, CSTPP1, CT62, CTBP1,
CTBP2, CTBS, CTC1, CTCF, CTDNEP1, CTDP1, CTDSP1, CTDSP2, CTDSPL, CTDSPL2, CTF1, CTH, CTHRC1, CTIF, CTLA4, CTNNA1, CTNNAL1, CTNNB1, CTNNBIP1, CTNNBL1, CTNND1, CTNND2, CTNS, CTPS1, CTR9,
CTSA, CTSB, CTSC, CTSD, CTSH, CTSL, CTSV, CTTN, CTTNBP2, CTTNBP2NL, CTU1, CTU2, CTXN1, CTXN2, CTXND1, CUEDC1, CUEDC2, CUL1, CUL2, CUL3, CUL4A, CUL4B, CUL5, CUL7, CUL9,
CUTA, CUTC, CUX1, CWC15, CWC22, CWC25, CWC27, CWF19L1, CWF19L2, CX3CL1, CXADR, CXCL12, CXCL16, CXCL17, CXCL3, CXCR4, CXorf38, CXorf58, CXXC1, CXXC4, CXXC5, CYB561, CYB561A3, CYB561D1, CYB561D2,
CYB5A, CYB5B, CYB5D1, CYB5D2, CYB5R1, CYB5R2, CYB5R3, CYB5R4, CYB5R5, CYBA, CYBC1, CYBRD1, CYC1, CYCS, CYFIP1, CYFIP2, CYGB, CYLD, CYP1A1, CYP1B1, CYP20A1, CYP26A1, CYP26B1, CYP27B1, CYP2J2,
CYP2R1, CYP2S1, CYP2U1, CYP2W1, CYP39A1, CYP46A1, CYP4F11, CYP4F3, CYP4V2, CYP51A1, CYREN, CYRIA, CYRIB, CYS1, CYSRT1, CYSTM1, CYTH1, CYTH2, CYTH3, CYTL1, CZIB, D2HGDH, DAAM1, DAB1, DAB2IP,
DACH1, DACH2, DACT3, DAD1, DAG1, DAGLA, DAGLB, DALRD3, DAO, DAP, DAP3, DAPK1, DAPK2, DAPK3, DAPL1, DARS1, DARS2, DAXX, DAZAP1, DAZAP2, DBF4, DBF4B, DBI, DBN1, DBNDD1,
DBNDD2, DBNL, DBP, DBR1, DBT, DBX2, DCAF1, DCAF11, DCAF12, DCAF13, DCAF15, DCAF16, DCAF17, DCAF4, DCAF5, DCAF6, DCAF7, DCAF8, DCAKD, DCBLD1, DCBLD2, DCDC2, DCDC2B, DCHS1, DCHS2,
DCK, DCLK1, DCLK2, DCLRE1A, DCLRE1B, DCLRE1C, DCP1A, DCP1B, DCP2, DCPH1, DCTD, DCTN1, DCTN2, DCTN4, DCTN5, DCTN6, DCTPP1, DCUN1D2, DCUN1D3, DCUN1D4, DCUN1D5, DCXR, DDA1, DDAH1, DDAH2,
DDB1, DDB2, DDHD1, DDHD2, DDI2, DDIAS, DDIT3, DDIT4, DDIT4L, DDN, DDO, DDOST, DDR1, DDRGK1, DDX1, DDX10, DDX11, DDX17, DDX18, DDX19A, DDX19B, DDX20, DDX21, DDX23, DDX25,
DDX27, DDX31, DDX39A, DDX39B, DDX3X, DDX3Y, DDX41, DDX42, DDX43, DDX46, DDX47, DDX49, DDX5, DDX50, DDX51, DDX52, DDX54, DDX55, DDX56, DDX59, DDX6, DDX60L, DEAF1, DECR1, DECR2,
DEDD, DEDD2, DEF6, DEF8, DEFB132, DEGS1, DEGS2, DEK, DELE1, DEMA1, DENND10, DENND11, DENND1A, DENND1B, DENND1C, DENND2A, DENND2B, DENND2C, DENND2D, DENND3, DENND4A, DENND4B, DENND4C, DENND5A, DENND5B,
DENND6A, DENND6B, DENR, DEPDC1, DEPDC1B, DEPDC4, DEPDC5, DEPDC7, DEPP1, DEPTOR, DERA, DERL1, DERL2, DERL3, DERPC, DES, DESI1, DESI2, DET1, DEXI, DFFA, DFFB, DGAT1, DGAT2, DGCR2,
DGCR6L, DGCR8, DGKA, DGKD, DGKE, DGKG, DGKK, DGKQ, DGKZ, DGLUCY, DGUOK, DHCR24, DHCR7, DHDDS, DHDH, DHFR, DHFR2, DHH, DHODH, DHPS, DHRS1, DHRS11, DHRS12, DHRS13, DHRS2,
DHRS3, DHRS4, DHRS4L2, DHRS7, DHTKD1, DHX15, DHX16, DHX29, DHX30, DHX32, DHX33, DHX34, DHX35, DHX36, DHX37, DHX38, DHX40, DHX57, DHX58, DHX8, DHX9, DIABLO, DIAPH1, DIAPH2, DIAPH3,
DICER1, DIDO1, DIMT1, DIO1, DIO3, DIP2A, DIP2B, DIP2C, DIP2C-AS1, DIPK1A, DIPK1B, DIPK2A, DIRAS1, DIRAS2, DIS3, DIS3L, DIS3L2, DISC1, DISP2, DISP3, DIXDC1, DKC1, DKFZp434P228, DKK1, DKK3,
DKKL1, DLAT, DLC1, DLD, DLEU1, DLG1, DLG2, DLG3, DLG4, DLG5, DLGAP3, DLGAP4, DLGAP5, DLK2, DLL1, DLL3, DLL4, DLST, DLX1, DLX2, DLX3, DLX4, DLX6, DMAC2, DMAC2L,
DMAP1, DMC1, DMD, DMGDH, DMKN, DMPK, DMRT1, DMRTA1, DMRTA2, DMTF1, DMTN, DMWD, DMXL1, DMXL2, DNA2, DNAAF1, DNAAF10, DNAAF11, DNAAF19, DNAAF2, DNAAF3, DNAAF5, DNAAF6, DNAAF8, DNAAF9,
DNAH1, DNAH11, DNAH14, DNAH2, DNAH3, DNAH9, DNAI1, DNAI2, DNAI3, DNAI4, DNAI7, DNAJA1, DNAJA2, DNAJB1, DNAJB11, DNAJB12, DNAJB13, DNAJB14, DNAJB2, DNAJB4, DNAJB5, DNAJB6, DNAJB9, DNAJC1, DNAJC10,
DNAJC11, DNAJC13, DNAJC14, DNAJC16, DNAJC17, DNAJC18, DNAJC19, DNAJC2, DNAJC21, DNAJC22, DNAJC24, DNAJC25, DNAJC25-GNG10, DNAJC27, DNAJC28, DNAJC3, DNAJC30, DNAJC4, DNAJC5, DNAJC6, DNAJC7, DNAJC8, DNAL1, DNAL4, DNALI1,
DNASE1, DNASE1L1, DNASE1L2, DNASE2, DNER, DNHD1, DNLZ, DNM1, DNM1L, DNM2, DNM3, DNMBP, DNMT1, DNMT3A, DNMT3B, DNPEP, DNPH1, DNTTIP1, DNTTIP2, DOC2A, DOCK1, DOCK11, DOCK3, DOCK4, DOCK5,
DOCK6, DOCK7, DOCK8, DOCK9, DOK1, DOK4, DOK6, DOK7, DOLK, DOLPP1, DONSON, DOP1A, DOP1B, DORIP1, DOT1L, DPAGT1, DPCD, DPEP1, DPF1, DPF2, DPF3, DPH1, DPH2, DPH3, DPH5,
DPH6, DPH7, DPM1, DPM2, DPM3, DPP3, DPP6, DPP7, DPP8, DPP9, DPY19L1, DPY19L2, DPY19L3, DPY19L4, DPY30, DPYD, DPYSL2, DPYSL3, DPYSL4, DPYSL5, DR1, DRAM1, DRAM2, DRAP1, DRAXIN,
DRC10, DRC12, DRC2, DRC3, DRC4, DRC8, DRC9, DRD2, DRG1, DRG2, DROSHA, DSCAML1, DSCC1, DSE, DSN1, DSP, DST, DSTN, DSTYK, DTD1, DTD2, DTL, DTNA, DTNB, DTNBP1,
DTWD1, DTWD2, DTX1, DTX2, DTX3, DTX3L, DTX4, DTYMK, DUS1L, DUS2, DUS3L, DUS4L, DUSP1, DUSP10, DUSP11, DUSP12, DUSP14, DUSP15, DUSP16, DUSP18, DUSP2, DUSP22, DUSP23, DUSP26, DUSP28,
DUSP3, DUSP4, DUSP5, DUSP6, DUSP7, DUSP8, DUSP9, DUT, DUXA, DVL1, DVL2, DVL3, DXO, DYDC1, DYM, DYNC1H1, DYNC1I1, DYNC1I2, DYNC1LI1, DYNC1LI2, DYNC2H1, DYNC2I1, DYNC2I2, DYNLL1, DYNLL2,
DYNLRB1, DYNLRB2, DYNLT1, DYNLT2, DYNLT2B, DYNLT3, DYNLT4, DYRK1A, DYRK1B, DYRK2, DYRK3, DYRK4, DYSF, DZANK1, DZIP1, DZIP1L, DZIP3, E2F1, E2F2, E2F3, E2F4, E2F5, E2F6, E2F7, E2F8,
E4F1, EAF1, EAF2, EAPP, EARS2, EBAG9, EBF1, EBF3, EBF4, EBI3, EBNA1BP2, EBP, EBPL, ECD, ECE1, ECE2, ECH1, ECHDC1, ECHDC2, ECHDC3, ECHS1, ECI1, ECI2, ECM2, ECPAS,
ECSIT, ECT2, EDA, EDA2R, EDC3, EDC4, EDDM13, EDEM1, EDEM2, EDEM3, EDF1, EDN2, EDNRB, EDRF1, EEA1, EED, EEF1A1, EEF1A2, EEF1AKMT1, EEF1AKMT2, EEF1AKMT3, EEF1AKMT4, EEF1AKMT4-ECE2, EEF1B2, EEF1D
